# midbrain

Organism: Homo sapiens
Source: Harmonizome dataset TISSUES Curated Tissue Protein Expression Evidence Scores
Set type: tissue
Association: protein-tissue associations by integrating evidence from manual literature curation
Measurement: association by literature curation

The middle of the three primary divisions of the developing vertebrate brain or the corresponding part of the adult brain. (BRENDA Tissue and Enzyme Source Ontology, BTO_0000138)

Genes (71):
JMY, PTPRR, ATIC, ZNF34, DCTN6, SDHA, PDE4C, GBGT1, SUN1, SPRY2, EFS, NOTO, ANKRD42, KIF1B, CANT1, COX10, ADCY3, GFRA1, GFRA3, TOR1A, TRAF1, TMEM220, NDUFS1, ABHD5, RBP7,
KLF4, UBE2F, ZSCAN1, ANGPT2, ZNF442, GM2A, KCNMA1, RASGEF1A, MAPKAP1, VASP, KCTD18, THAP10, TARDBP, LMBRD1, EML2, ANO10, RBM4B, ZNF439, MDH1, ZNF324B, BMPR2, MLH1, CHRNA6, GSS, TAF13,
PIP4P1, VMA22, ZNG1B, LAT2, UBE4B, UFL1, LSM1, HPGDS, SLC18A2, LANCL3, RSL1D1, SOX14, S1PR1, ROM1, AKAP8L, C1QTNF3, OMA1, CALB1, TDRD5, SLC16A4, CHRNB3
